alpha-1,4-N-acetylgalactosaminyltransferase activity
Homo sapiens, Gene Ontology annotations

Catalysis of the reaction: an N-acetyl-beta-D-galactosaminyl derivative + UDP-N-acetyl-alpha-D-galactosamine = an N-acetyl-alpha-D-galactosaminyl-(1->4)-N-acetyl-beta-D-galactosaminyl derivative + UDP + H+.

Identifier: GO:0035248
Synonyms: alpha-1,4-GalNAc transferase activity
Parent terms: is a acetylgalactosaminyltransferase activity
Aspect: molecular function
Evidence codes: IDA direct assay; IEA electronic annotation

Genes annotated directly (1):
- EXTL2 (exostosin like glycosyltransferase 2): enables, IDA PMID:10318803; IEA
